GO term: DNA strand invasion
Species: Nakaseomyces glabratus CBS 138
Database: Gene Ontology annotations
Description: The process in which the nucleoprotein complex (composed of the broken single-strand DNA and the recombinase) searches and identifies a region of homology in intact duplex DNA. The broken single-strand DNA displaces the like strand and forms Watson-Crick base pairs with its complement, forming a duplex in which each strand is from one of the two recombining DNA molecules.
Identifier: GO:0042148
Synonyms: Rad51-mediated strand invasion; strand invasion
Parent terms: is a DNA metabolic process; part of DNA recombination
Child terms with annotated genes: meiotic strand invasion (2)
Aspect: biological process
Evidence codes: IEA electronic annotation

Genes annotated directly (1):
- DMC1 (recombinase DMC1): acts upstream of or within, IEA

Further genes annotated to more specific terms (1):
- CAGL0I05544g
